# Rhinitis, Allergic, Perennial

Organism: Homo sapiens
Source: DisGeNET, all sources
Class: Disease or Syndrome

Score 0.3 or more (1):
ALB

Score below 0.1, mostly text-mined (17):
HRH1 IL4 IL5 CD14 GSTP1 CXCL8 IL13 LBR PTGS2 CCL2 CCL11 CCL24 TNF VEGFA HPGDS TSLP CCR2

UMLS: C0035457
